GO Biological Process 2026
Organism: Homo sapiens
Source: Enrichr
Each entry lists genes annotated to a Gene Ontology biological process.

MC4R, NPY, NPY1R, NPY2R, OPN3, PYY, SLC24A4 (Regulation of Eating Behavior (GO:1903998))
ATP23, ATP5F1D, ATPAF1, ATPAF2, FMC1, OXA1L, TMEM242, TMEM70 (Proton-transporting ATP Synthase Complex Assembly (GO:0043461))
ATP6AP1, RAB7A, SNAP23, TRARG1, VPS35 (Endosome to Plasma Membrane Protein Transport (GO:0099638))
BMPR2, COL4A3, DAB2IP, HIPK1, IL10 (Endothelial Cell Apoptotic Process (GO:0072577))
AMOTL2, CDH5, COL18A1, MAGI1, MET, STC1 (Endothelial Cell Morphogenesis (GO:0001886))
EYA2, HOXA11, KLF4, PAX2, SIX2, TRIM15 (Mesodermal Cell Fate Commitment (GO:0001710))
ADGRB1, MEGF10, THBS1, XKR4, XKR6, XKR7, XKR8 (Engulfment of Apoptotic Cell (GO:0043652))
AGRN, MYOC, NDRG4, NRCAM, SPTBN4 (Clustering of Voltage-Gated Sodium Channels (GO:0045162))
DKC1, RPUSD1, RPUSD2, RPUSD3, RPUSD4, TSR3 (Enzyme-directed rRNA Pseudouridine Synthesis (GO:0000455))
CPSF6, DHX9, KHDRBS1, NCBP2, NRDE2 (Positive Regulation of RNA Export From Nucleus (GO:0046833))
CCL3, FCER1A, VAMP2, VAMP7, VAMP8 (Eosinophil Activation Involved in Immune Response (GO:0002278))
CCL3, FCER1A, VAMP2, VAMP7, VAMP8 (Eosinophil Degranulation (GO:0043308))
CCL3, FCER1A, VAMP2, VAMP7, VAMP8 (Eosinophil Mediated Immunity (GO:0002447))
C5AR2, DPP4, SLAMF8, SLIT2, TNFAIP6 (Negative Regulation of Neutrophil Migration (GO:1902623))
BAZ1A, CDK2, DYRK1A, ELANE, MACROH2A1, PADI4, TPR (Regulation of Heterochromatin Formation (GO:0031445))
LRP2, NOTCH1, TBX1, TGFBR1, VEGFA (Coronary Artery Morphogenesis (GO:0060982))
ABI3, ARHGEF9, CASKIN1, LRFN4, LRRC4B (Regulation of Postsynaptic Specialization Assembly (GO:0099150))
CCL19, CCR7, F2RL1, LGALS9, PRTN3 (Mature Conventional Dendritic Cell Differentiation (GO:0097029))
BMP4, CELSR1, CTSH, FGF10, FGFR2, NKX2-1 (Epithelial Tube Branching Involved in Lung Morphogenesis (GO:0060441))
BMP4, CEP290, FGFR2, GATA3, PAX2, PODXL, SOX9 (Epithelial Tube Formation (GO:0072175))
POLD1, POLDIP2, POLH, RCHY1, REV1 (Error-free Translesion Synthesis (GO:0070987))
EPO, EPOR, JAK2, KIT, RHEX, STAT5B (Erythropoietin-mediated Signaling Pathway (GO:0038162))
ARHGAP21, CDC42, COPG1, NHERF1, PDCD10, RIPOR1, STK25, YWHAZ (Establishment of Golgi Localization (GO:0051683))
CCL19, CCL21, CCR7, CRTAM, SCRIB (Establishment of T Cell Polarity (GO:0001768))
ADGRG6, CLDN3, LSR, MFSD2A, MXRA8 (Establishment of Blood-Brain Barrier (GO:0060856))
CEP83, DLG1, EZR, MISP, PKHD1 (Establishment of Centrosome Localization (GO:0051660))
CFAP45, CFAP52, CIROP, CIROZ, ENKUR, PIERCE1 (Establishment of Left/Right Asymmetry (GO:0061966))
APOE, GPHN, LHFPL4, NLGN1, NRXN1, RELN, SHANK3, SHISA7 (Neurotransmitter-gated Ion Channel Clustering (GO:0072578))
KIF1B, KIFBP, LRPPRC, MAP1S, RHOT1, RHOT2, UBB, UXT (Establishment of Mitochondrion Localization, Microtubule-Mediated (GO:0034643))
NAA50, NIPBL, RAD21, SMC1A, SMC3, STAG1, STAG2 (Establishment of Mitotic Sister Chromatid Cohesion (GO:0034087))
FOXJ1, FSCN1, GBF1, PATJ, SCRIB (Establishment of Monopolar Cell Polarity (GO:0061162))
BRSK1, BRSK2, CELSR1, FUZ, INTU, NPHP1, VANGL2, WDPCP (Establishment of Planar Polarity (GO:0001736))
ATP2A2, EHD3, FXYD1, PLN, SLC8B1, SLC9A1, TRDN (Regulation of Cardiac Muscle Cell Membrane Potential (GO:0086036))
CCN3, JUP, THBS1, THBS2, THBS4 (Endothelial Cell-Cell Adhesion (GO:0071603))
ACD, BRCA2, NABP2, POT1, TERT, ZNF827 (Establishment of Protein Localization to Telomere (GO:0070200))
AKR1B15, CYP19A1, HSD17B1, HSD17B11, HSD17B2, HSD17B7, HSD17B8, HSD3B1 (Estrogen Biosynthetic Process (GO:0006703))
GRIN1, GRIN2A, GRIN2B, GRIN2C, GRIN2D, PDLIM4, SHISA6 (Excitatory Chemical Synaptic Transmission (GO:0098976))
FGF10, FGFR2, IGSF3, NKX3-1, NR5A2, PTF1A, RAB26, SRP54 (Exocrine System Development (GO:0035272))
EGR2, NRP1, NRP2, PLXNA3, PLXNA4, SEMA3A, SEMA3F (Facial Nerve Morphogenesis (GO:0021610))
EGR2, NRP1, NRP2, PLXNA3, PLXNA4, SEMA3A, SEMA3F (Facial Nerve Structural Organization (GO:0021612))
